# MBD6 (methyl-CpG binding domain protein 6)

Organism: Homo sapiens
Source: ChEA3 tissue library, circulatory
Content: genes co-expressed with the factor in samples of this tissue

Co-expressed genes (300):
RNF44, ATN1, PRR12, PCGF2, ATXN2L, ZMIZ2, GGA3, SELENON, PLAGL2, DLGAP4, LRCH4, PRR14, CCDC97, CNOT3, KMT2B, FBRSL1, BICRA, MARK2, DENND4B, FAM222B, PTPN23, MAP2K7, CASKIN2, ARHGAP23, HDAC7,
CIC, ENTREP3, PXN, TGFB1, LENG8, CHERP, PRRC2A, SF3A2, MON1B, GIGYF1, SETD1A, NHSL3, TTYH3, TAF1C, NAA60, MBOAT7, SYMPK, AC255361.1, CMIP, POM121, ULK1, WBP2, TMEM94, SETD1B, BAZ2A,
HOXA4, MED15, PRMT2IP, ATAT1, ERF, ARHGEF15, RFX1, RAB11B, KHSRP, ZNF444, MINK1, DMTN, HOXB3, RP11-384K6.6, ZBED3, PRKD2, ARHGAP17, REXO1, HNRNPUL1, MLXIP, ZDHHC8, NECTIN1, SLC9A1, MATCAP1, CRTC2,
C20orf96, CSNK1D, WDTC1, SLC16A13, WIZ, CDH24, FOXP4, SLC25A35, CSK, ADGRG1, PBX2, CTDNEP1, ZSWIM9, HOXA7, SGSH, MEF2D, ESAM, FBRS, SLC26A11, TSPAN14, GIT1, MED25, GATA2, MIDN, PEAR1,
PNPLA2, HDAC10, RARA, GNB3, TBKBP1, ATF6B, ENG, ZNF384, FIZ1, PRKACA, FBXL7, CAMTA2, SP2, DOCK6, SYNGAP1, SCAMP4, FHIP2B, MYPOP, CC2D1A, PROSER1, CLDN15, PPT2, CLCN7, MAML1, CLSTN3,
CCDC159, TCF7L1, RAI1, GSK3A, PRCC, MARCKSL1, BAHD1, ANKRD13B, SH2B1, MARK4, RP11-274B21.3, BAG6, MAN2A2, RANBP10, RAVER1, NPRL3, ATP6AP1, MEN1, TEPSIN, BAX, MGRN1, SUFU, POM121C, DOK3, PTMS,
SPPL2B, VAMP2, PLEKHG2, MLLT6, ARAP3, GDPD3, ACIN1, ORAI1, SAMD10, CPSF7, GLYR1, MTSS2, NKIRAS2, CASC3, PLXND1, RNPEPL1, SLC12A9, SHANK3, NFATC1, LRFN3, RNF208, EML3, TNK2, ZNF512B, HCFC1,
FIGNL2, RIPOR1, NBEAL2, APLN, AC009336.19, COASY, DAB2IP, MED24, CCDC120, USP21, BRD3, PIP5K1C, ADAMTS7, RAPGEFL1, RAPGEF1, ZNF865, COL27A1, KAT2A, SAP25, RHOJ, CEL, ZNF362, TSC2, SEMA3F, RP11-1166P10.1,
RELA, LARP1, SF1, MAP3K11, SAMD14, C1orf226, ZNF358, STRADA, CARM1, PLXNB3, BCAM, NRGN, REC8, ROBO4, REPIN1, SIN3B, NRROS, BRD4, SRCAP, SSBP3, TBC1D13, CRAMP1, HOXB4, DNAJC4, PCBP1,
ZNF618, TMEM79, MLLT1, SLC45A3, BCORL1, NDOR1, ANGEL1, TOX2, SPHK2, TBC1D10B, TBC1D17, HSPB1, ZNF142, EPN1, HOXB5, PAK4, NHERF2, TCF3, NFIC, SRRM2, CPSF1, SOX7, TMEM259, HOXB6, PABPN1,
ZNF710, VWCE, LTB4R2, SOX12, JUP, MEX3A, UBAP2L, ANKHD1-EIF4EBP3, RP13-104F24.3, TNFRSF25, SEC31B, FAM167B, HOXD4, GPR173, DYRK1B, ANO8, WASF2, XRCC1, DTX3, NECTIN2, ZNF628, BBC3, RP11-274B21.4, MTMR9LP, UQCRFS1P1,
ZNF575, MDK, SCAMP2, FAM171A1, DLG4, CCM2L, SMARCA4, INTS15, ZC3H3, FBXO10, ZNF580, LTBP3, SCAF1, GRN, ZDHHC14, ZBTB45, PHF12, PCNX3, FKBP1A, SHKBP1, VAMP5, CHKB-CPT1B, SUOX, SAP130, RERE
